BBC3 (Homo sapiens): relations recorded in curated interaction databases

BBC3 interacts with ADGRG2 (HPRD) [PMID 15174051]; ADRA1B (HPRD) [PMID 15174051]; AGA (HPRD) [PMID 15174051]; AHSG (HPRD) [PMID 15174051]; AKT1 (BioGRID) [PMID 34941261]; ALB (IntAct/BioGRID/HPRD) [PMID 15174051]; AMPD3 (HPRD) [PMID 15174051]; AP1M1 (HPRD) [PMID 15174051]; AP4E1 (HPRD) [PMID 15174051]; APOA1 (HPRD) [PMID 15174051]; APOA2 (HPRD) [PMID 15174051]; APOA4 (HPRD) [PMID 15174051]; APOC1 (HPRD) [PMID 15174051]; APOC2 (HPRD) [PMID 15174051]; APOC3 (HPRD) [PMID 15174051]; APOE (HPRD) [PMID 15174051]; AR (BIND) [PMID 16137620]; ATF2 (BIND) [PMID 15546613]; ATM (HPRD) [PMID 15174051]; BANP (BioGRID) [PMID 25416956]; BAX (BIND/BioGRID/HPRD) [PMID 15574335, 34587475]; BCL2 (BIND/IntAct/BioGRID/HPRD) [PMID 11463392, 15574335, 15694340, 16697956, 17289999, 26431330 and 1 more]; BCL2A1 (BIND/IntAct/BioGRID/HPRD) [PMID 15694340, 16697956]; BCL2L1 (BIND/IntAct/DIP/BioGRID/HPRD) [PMID 15574335, 15694340, 15721256, 16151013, 16697956, 17177603 and 5 more]; BCL2L2 (BIND/IntAct/BioGRID/HPRD) [PMID 15694340, 16697956, 28514442, 33961781].
BBC3 interacts with BCL2L2-PABPN1 (BIND/IntAct/BioGRID/HPRD) [PMID 15694340, 16697956, 28514442, 33961781]; BLVRA (BIND) [PMID 16137620]; BNC1 (BIND) [PMID 15694340]; CABLES1 (HPRD) [PMID 15174051]; CAMTA1 (HPRD) [PMID 15174051]; CARM1 (BIND) [PMID 16137620]; CDC45 (HPRD) [PMID 15174051]; CDC6 (BIND) [PMID 11463392, 15574335, 16109380]; CDCP1 (HPRD) [PMID 15174051]; CEP44 (HPRD) [PMID 15174051]; CFB (HPRD) [PMID 15174051]; CFD (HPRD) [PMID 15174051]; CFH (HPRD) [PMID 15174051]; CHCHD2 (BioGRID) [PMID 33961781]; CHKB (HPRD) [PMID 15174051]; CHUK (BioGRID) [PMID 21997190]; CLCA2 (HPRD) [PMID 15174051]; CLDN11 (BIND) [PMID 15924147]; CNOT1 (HPRD) [PMID 15174051]; CRB1 (HPRD) [PMID 15174051]; CREBBP (BIND/BioGRID) [PMID 15829968, 27626385]; CROT (HPRD) [PMID 15174051]; CST3 (HPRD) [PMID 15174051]; CTNNB1 (BIND) [PMID 15829968]; CTSL (HPRD) [PMID 15174051].
BBC3 interacts with DCD (HPRD) [PMID 15174051]; DERL1 (HPRD) [PMID 15174051]; DGKG (HPRD) [PMID 15174051]; DICER1 (HPRD) [PMID 15174051]; DMD (HPRD) [PMID 15174051]; E2F4 (BIND) [PMID 11799067, 15525513, 15782160]; EGFR (IntAct/BioGRID) [PMID 20153921]; EP300 (BIND/BioGRID) [PMID 16137620, 27626385]; F2 (HPRD) [PMID 15174051]; F7 (HPRD) [PMID 15174051]; FBXL20 (BioGRID) [PMID 34587475]; FGA (HPRD) [PMID 15174051]; FHL5 (IntAct/BioGRID) [PMID 32296183]; FN1 (HPRD) [PMID 15174051]; FOXO3 (BioGRID) [PMID 25457551]; GABBR1 (HPRD) [PMID 15174051]; GARIN5B (HPRD) [PMID 15174051]; GCN1 (HPRD) [PMID 15174051]; GFAP (HPRD) [PMID 15174051]; GJC2 (HPRD) [PMID 15174051]; GRAP2 (HPRD) [PMID 15174051]; GSN (HPRD) [PMID 15174051]; H3-3A (BioGRID) [PMID 27626385]; H3-3B (BioGRID) [PMID 27626385]; HGS (IntAct/BioGRID) [PMID 32296183].
BBC3 interacts with HMGA1 (BIND) [PMID 15924147]; HNRNPL (BioGRID) [PMID 28611215]; HP (HPRD) [PMID 15174051]; HPX (HPRD) [PMID 15174051]; HSD17B13 (IntAct/BioGRID) [PMID 32296183]; IGDCC4 (HPRD) [PMID 15174051]; IGHG1 (HPRD) [PMID 15174051]; IGKC (HPRD) [PMID 15174051]; ITGA2 (HPRD) [PMID 15174051]; ITGB5 (HPRD) [PMID 15174051]; ITIH1 (HPRD) [PMID 15174051]; JARID2 (HPRD) [PMID 15174051]; JUN (BIND) [PMID 15546613]; KAT5 (BIND) [PMID 15829968]; KCNMA1 (HPRD) [PMID 15174051]; KLK3 (HPRD) [PMID 15174051]; KRT1 (HPRD) [PMID 15174051]; KRT10 (HPRD) [PMID 15174051]; KRT13 (HPRD) [PMID 15174051]; KRT14 (HPRD) [PMID 15174051]; KRT16 (HPRD) [PMID 15174051]; KRT5 (HPRD) [PMID 15174051]; KRT6A (HPRD) [PMID 15174051]; KRT6B (HPRD) [PMID 15174051]; KRT9 (HPRD) [PMID 15174051].
BBC3 interacts with LAT (HPRD) [PMID 15174051]; LDB3 (HPRD) [PMID 15174051]; MAP1LC3A (BioGRID) [PMID 29229477]; MBD3 (BIND) [PMID 14633992]; MCL1 (BIND/IntAct/BioGRID/HPRD) [PMID 15694340, 15721256, 16007132, 16697956, 21613222, 21730980 and 6 more]; MCM5 (BIND) [PMID 16109380]; MECP2 (BIND) [PMID 14633992]; MED1 (BIND) [PMID 16137620]; MIA2 (HPRD) [PMID 15174051]; MYL4 (HPRD) [PMID 15174051]; MYPOP (IntAct/BioGRID) [PMID 32296183]; NCOA1 (BIND) [PMID 16137620]; NCOA2 (BIND) [PMID 16137620]; NCOA3 (BIND/HPRD) [PMID 15174051, 16137620]; NDUFAB1 (IntAct/BioGRID) [PMID 32296183]; NLRC4 (HPRD) [PMID 15174051]; NOL3 (BioGRID) [PMID 25457551]; NPHS1 (HPRD) [PMID 15174051]; OBSL1 (HPRD) [PMID 15174051]; OR2T6 (HPRD) [PMID 15174051]; OR3A2 (HPRD) [PMID 15174051]; OR8D2 (HPRD) [PMID 15174051]; ORC1 (BIND) [PMID 16109380]; ORC2 (BIND) [PMID 15910003, 16109380]; ORC4 (BIND) [PMID 16109380].
BBC3 interacts with PALB2 (HPRD) [PMID 15174051]; PCDH1 (HPRD) [PMID 15174051]; PCED1B (HPRD) [PMID 15174051]; PDE4B (HPRD) [PMID 15174051]; PDZRN4 (HPRD) [PMID 15174051]; PEG3 (HPRD) [PMID 15174051]; PF4V1 (HPRD) [PMID 15174051]; PLA2G4F (HPRD) [PMID 15174051]; PLAG1 (HPRD) [PMID 15174051]; POLR2A (BIND) [PMID 15899964]; POU6F2 (HPRD) [PMID 15174051]; PPBP (HPRD) [PMID 15174051]; PRG4 (HPRD) [PMID 15174051]; PRSS3 (HPRD) [PMID 15174051]; QTRT2 (HPRD) [PMID 15174051]; RANBP2 (HPRD) [PMID 15174051]; RANBP3 (HPRD) [PMID 15174051]; RBL2 (BIND) [PMID 15525513]; RESF1 (HPRD) [PMID 15174051]; RLF (HPRD) [PMID 15174051]; RUVBL1 (BIND) [PMID 15829968]; RYR2 (HPRD) [PMID 15174051]; SACS (HPRD) [PMID 15174051]; SCAF1 (HPRD) [PMID 15174051]; SCN5A (HPRD) [PMID 15174051].
BBC3 interacts with SEC61B (HPRD) [PMID 15174051]; SEMA6C (HPRD) [PMID 15174051]; SERPINB13 (BIND) [PMID 15829968]; SERPING1 (HPRD) [PMID 15174051]; SET (BioGRID) [PMID 27626385]; SETX (HPRD) [PMID 15174051]; SGO2 (HPRD) [PMID 15174051]; SH3BP5 (HPRD) [PMID 15174051]; SLA2 (HPRD) [PMID 15174051]; SLC1A5 (HPRD) [PMID 15174051]; SLC25A13 (HPRD) [PMID 15174051]; SLC9A8 (HPRD) [PMID 15174051]; SORBS3 (HPRD) [PMID 15174051]; SP1 (BIND) [PMID 15838506]; SPAST (HPRD) [PMID 15174051]; SPATA31A7 (HPRD) [PMID 15174051]; SQSTM1 (BioGRID) [PMID 29229477]; ST13 (HPRD) [PMID 15174051]; TAF1 (BIND) [PMID 15899964, 15988478]; TBP (BIND) [PMID 16137620]; TCF21 (BIND) [PMID 15721256]; THRAP3 (HPRD) [PMID 15174051]; TIAM1 (HPRD) [PMID 15174051]; TLN2 (HPRD) [PMID 15174051]; TMEM115 (HPRD) [PMID 15174051].
BBC3 interacts with TNIP2 (BioGRID) [PMID 27609421]; TP53 (BIND/BioGRID/HPRD) [PMID 16009130, 16151013, 27626385]; TP73 (BIND) [PMID 15893728]; TRAPPC11 (HPRD) [PMID 15174051]; TSC22D1 (HPRD) [PMID 15174051]; TTN (HPRD) [PMID 15174051]; TTPAL (HPRD) [PMID 15174051]; TTR (HPRD) [PMID 15174051]; UBASH3B (IntAct/BioGRID) [PMID 32296183]; WDR5 (IntAct/BioGRID) [PMID 32296183]; XRCC5 (BIND) [PMID 15910003]; ZNF232 (HPRD) [PMID 15174051]; ZNF292 (HPRD) [PMID 15174051]; ZNF438 (IntAct/BioGRID) [PMID 32296183].
BBC3 is in a complex with BCL2 (IntAct) [PMID 14634621, 14681455, 25618543]; BCL2L1 (IntAct) [PMID 14634621, 14681455, 25618543].